# Hereditary sensorimotor neuropathy with hyperelastic skin

Organism: Homo sapiens
Source: Orphanet rare diseases and associated genes

A rare, genetic, demyelinating hereditary motor and sensory neuropathy disorder characterized by slowly progressive, mild to moderate, distal muscle weakness and atrophy of the upper and lower limbs and variable distal sensory impairment, associated with variable hyperextensible skin and age-related macular degeneration. Hypermobility of distal joints, high palate, and minor skeletal abnormalities (e.g. pectus excavatum, dolichocephaly) may also be associated.

Associated genes (1):
- FBLN5 (fibulin 5): disease-causing germline mutation(s), PMID:21576112

Identifier: ORPHA:280598
Parent terms: is a Autosomal dominant hereditary demyelinating motor and sensory neuropathy
